Phenotype: Unilateral ptosis
Species: Homo sapiens
Database: Human Phenotype Ontology gene annotations
Description: A unilateral form of ptosis.
Identifier: HP:0007687
Synonyms: Dropping of one upper eyelid
Parent terms: is a Ptosis

Genes with this phenotype in their diseases (15):
- ANAPC7 (anaphase promoting complex subunit 7): Ferguson-Bonni neurodevelopmental syndrome (OMIM:619699, 1/11)
- CAPN15 (calpain 15): oculogastrointestinal-neurodevelopmental syndrome (OMIM:619318, 1/5)
- DDX59 (DEAD-box helicase 59): orofaciodigital syndrome V (OMIM:174300, 1/3)
- DOT1L (DOT1 like histone lysine methyltransferase): Nil-Deshwar neurodevelopmental syndrome (OMIM:621265, 1/1)
- GPC4 (glypican 4): Keipert syndrome (OMIM:301026, 1/10)
- HEATR3 (HEAT repeat containing 3): Diamond-Blackfan anemia 21 (OMIM:620072, 1/6)
- HOXB1 (homeobox B1): facial paresis, hereditary congenital, 3 (OMIM:614744, 1/1)
- MED12L (mediator complex subunit 12L): Nizon-Isidor syndrome (OMIM:618872, 1/7)
- MID2 (midline 2): intellectual developmental disorder, X-linked 101 (OMIM:300928, 1/6)
- NOTCH3 (notch receptor 3): autosomal recessive cerebral arteriopathy with subcortical infarcts and leukoencephalopathy 1 (OMIM:621295, 2/11)
- PTBP1 (polypyrimidine tract binding protein 1): STAD syndrome (OMIM:621495, 1/26)
- PUF60 (poly(U) binding splicing factor 60): Intellectual disability-cardiac anomalies-short stature-joint laxity syndrome (ORPHA:508498, occasional)
- SMC1A (structural maintenance of chromosomes 1A): developmental and epileptic encephalopathy, 85, with or without midline brain defects (OMIM:301044, 1/10)
- SMS (spermine synthase): X-linked intellectual disability, Snyder type (ORPHA:3063, occasional)
- WDR35 (WD repeat domain 35): cranioectodermal dysplasia 2 (OMIM:613610, 1/2)
